Transcription factor: MTF1 (metal regulatory transcription factor 1)
Species: Homo sapiens
Database: ChEA3 tissue library, heart
Content: genes co-expressed with the factor in samples of this tissue

Co-expressed genes (300):
PCGF1, WFDC1, RP11-5P22.1, GABBR2, PPIAP25, TBCK, ZBTB46, RAG2, TAP2, CAPN10, ALG1L1P, GOLGA6L4, ACSM2A, ACSM2B, STAB2, AC087499.5, REXO1L6P, PLCB2, CYP17A1, PRSS3, ZNF671, SLC9A8, LGI4, INTS7, OPN4,
ADH1A, AGBL4, TTC6, DMWD, GOLGA6C, RPGR, PRSS22, U66059.29, KRT8P46, RP11-506B6.5, METTL22, ICAM5, CLEC16A, WDR72, FHOD1, ZMIZ2, GTF2E2, RP13-582O9.6, CYP3A5, RIC3, SALL4P5, AP3M1, ADPRS, DTNA, LARP7P3,
ANKRD13D, NEK4, CHST14, PKD1P6, SESN3, ALOXE3, CACNA1I, AC008072.1, ERCC6, PRSS59P, NEU3, MRPS5, C1GALT1P1, TRAPPC4, UVRAG, RASEF, DNASE1, CFAP97, EDC4, SH3PXD2B, DIP2A, C10orf90, FERRY3, RP11-466J24.1, GTPBP1,
ZCCHC3, SCARA3, LRRC8C, STK31, IDH3B, SEMA7A, FAF1, HEBP2, DSC3, XAF1, MYO16, PRSS2, ZNF366, KBTBD11, ERLIN2, DNAJC1, HABP2, AGPAT3, PSMD10P3, DIP2C-AS1, PKD1, KEAP1, ARHGEF18, FKBP1A, TGFB3,
CCDC144NL, AC110926.4, TG, AFF3, DIO2, KLHL6, GRID2, HOXC6, AK9, PRPF3, ZNF831, TOR4A, TUT1, MGST1, HSBP1, MTCL1, CCNO, PSKH1, HPS5, POU2F2, OTUD7B, SLC27A2, RP11-713H12.2, FEN1P1, KRT83,
FAM170A, VN1R64P, OR2T34, AC009120.8, GPR32, HDGFL1, OR10G9, SLC25A1P1, KRT8P34, MUCL1, RP11-209D20.2, DBX1, KRT8P21, RP11-510M2.4, SYCN, CYP4F22, GOLM2P1, MARK2P17, RP11-146F11.3, AC018442.1, RP11-359P18.7, OR2T3, OR5M7P, RPL23AP75, FKBP1C,
KRT8P42, WNT4, DRC1, RP11-578F21.4, KRT8P13, KRT8P37, WDR87, RP11-482L11.1, FAM186B, NMUR2, CALHM4, COL6A5, GLRA4, MCHR1, GPR88, MIA2, HSPA8P5, TRPM8, AKR1C1, GP1BA, KRT8P50, RP4-673D20.3, BANK1, AMER2, ZNF239,
RP11-334L9.1, BSN, OSM, RGSL1, ESPNL, SLC7A4, SH2D4B, TESK2, OPRK1, RPSAP52, NWD1, ELMOD1, UBXN1, FPR2, ADAMTS7P3, SPATA33, HOXA11, RBP5, FAM227B, SLC6A20, SLAMF6, PACC1, TTLL11, CHRNB2, TTLL10,
SLC10A6, TAGAP, SORCS2, FOXD1, ADAMTS17, RTN4RL2, RSPH6A, SEC14L4, TRPV3, HTN1, NADSYN1, RGL4, ABHD1, CYP27C1, C7orf25, DHRS2, NFKBID, ZNF177, SLC13A3, TLCD3B, GPRASP1, TMEM101, SLC14A2, APOBR, SNX20,
F2, PTPN6, ZNF596, CTNNA2, LBX2, SLC35D4, DNALI1, DPY19L2P3, RP11-566K19.9, ZNF350, STPG1, QTRT2, PTPRN2, CCHCR1, TMEM218, SLC35E2A, PPP1R1B, GMEB2, PABPC5, GLB1L3, TTC23, ZNF112, NECTIN3, ALOX5AP, NCR3LG1,
ZNF584, LRAT, RPH3AL, APBA1, MED19, CUX2, SLC25A38, ALOX12, EVC2, SYK, WDFY4, HOMER2, RSKR, KXD1, CEP128, EPHB6, BIN2, NACAD, NIF3L1, FIGNL2, OLA1P3, PRKCD, CYP4F29P, THSD1, APLF,
LEO1, H4C1, STX11, KLHL29, SLC25A25, ZNF280D, MC1R, MLLT3, MAPK13, CFI, ZNF414, PANK2, ZNF513, BCL9L, CPT1C, TMEM200C, PLPP2, SLC11A2, HERC2P9, RSAD2, KBTBD6, SPAG16, NANOG, CDR2, OSBP2
